Organism: Staphylococcus aureus USA300
Source: iModulonDB, dataset staph_precise165
Method: independent component analysis of an RNA expression compendium
Expression variance explained: 0.14%

Member genes:
- pbpC (USA300HOU_RS00160): PBP2a family beta-lactam-resistant peptidoglycan transpeptidase MecA [Cell wall/membrane/envelope biogenesis]
- blaR (USA300HOU_RS00165): beta-lactam sensor/signal transducer MecR1 [Defense mechanisms]
- hsdR (USA300HOU_RS00170): type I restriction endonuclease [Defense mechanisms]
- blaZ (USA300HOU_RS14765): penicillin-hydrolyzing class A beta-lactamase BlaZ [Defense mechanisms]
- USA300HOU_RS14770: beta-lactam sensor/signal transducer BlaR1 [Defense mechanisms]
- copY (USA300HOU_RS14775): penicillinase repressor BlaI [Transcription]

iModulon: Beta Lactam Resistance iModulon
Function: Stress Response
Category: functional
